Phenotype: fertile (part 1 of 4)
Species: Drosophila melanogaster
Database: FlyBase phenotype annotations (phenotypic class, or the anatomical structure affected)
Description: A phenotype that is the ability to produce fertilized eggs as a result of mating.
Identifier: FBcv:0000374
Parent terms: is a phenotypic class
Child terms with annotated genes: semi-fertile (170); male fertile (437); female fertile (371)
Aspect: phenotypic class
Further genes annotated only to more specific terms: 523

Genes whose perturbation gives this phenotype (2986):
- 106y: 106y<106y> PMID:11777172
- 14-3-3epsilon: 14-3-3ε<S-1259> PMID:9159394; 14-3-3ε<18A2> PMID:9159394
- 14-3-3zeta (14-3-3zeta): 14-3-3ζ<EY06147>
- 146y: 146y<146y> PMID:11777172
- 188y: 188y<188y> PMID:11777172
- 18SrRNA: 18SrRNA<PL00621>
- 233y-a: 233y-a<233y-a> PMID:11777172
- 2mit: 2mit<c03963> PMID:24098788
- 4E-T: 4E-T<e02096>
- 5-HT2A: 5-HT2A<PL00052> PMID:17443822; 5-HT2A<PL00052>
- 5-HT7: 5-HT7<f05214>
- 70: 70<70> PMID:11777172
- a(1)48: a(1)48<51>; a(1)48<48>; a(1)48<50>
- a(2)48: a(2)48<48>
- a(3)48: a(3)48<1>
- ab: ab<EY09709>
- Abcd1: Abcd1<f00836>
- Abd-B (Abdominal B): Abd-B<iab-5.6.CI> PMID:21203501; Abd-B<StP5> PMID:8349112
- Abl: Abl<EY13532>
- abo: ao<EY13277>
- Abp1: Abp1<f05024>
- ac: ac<cami> PMID:16084506; ac<sbm> PMID:16084506
- Ac3: Ac3<EY10141>
- Acadvl: Acadvl<e02888>
- Acat1: Acat1<f04498>
- Acat2: Acat2<EY10710>
- Acbp6: Acbp6<Δ1> PMID:37989752
- acclinal-wing: acclinal-wing<1>
- AcCoAS: AcCoAS<f03474> PMID:19951294; AcCoAS<EY12601>
- Ace (Acetylcholine esterase): Ace<PL00568>
- Acer: Acer<Δ164> PMID:21270318; Acer<Δ168> PMID:21270318
- Acf: Acf<5> PMID:18786525; Acf<2> (recessive) PMID:14752009; Acf<1> (recessive) PMID:14752009
- achi: achi<EY03084>
- acj6: acj6<f07555>
- ACOX1: Acox1<EY10858>
- Acp26Aa: Acp26Aa<1> PMID:7479736
- Acp53C14b: Acp53C14b<f04406>
- Acph-1: Acph-1<n11>; Acph-1<n5>; Acph-1<n4>
- Acsx2: Acsx2<c03091>
- Act5C: Act5C<EY11969>
- Act79B: Act79B<f00364>
- Actn: Actn<EY02029>; Actn<EY14992>
- AdamTS-B: AdamTS-B<EY02397>
- Adgf-A: Adgf-A<d11616>
- Adk2: Adk2<EY07694>
- Adk3: Adk3<EY08235>
- adp: adp<60>; adp<1> PMID:38741287
- Aef1: Aef1<EY08946>
- aft: aft<M32> PMID:35260552
- Afti: Afti<c07132>
- AGBE: Agbe<EY08709>
- AgmNAT: AgmNAT<d06145>
- AGO2: AGO2<V966M> PMID:17123955; AGO2<EY04479>; AGO2<414> PMID:15231716
- Agpat1: Agpat1<e03305>
- Agpat2: Agpat2<EY11577>; Agpat2<EY06832>
- Agpat3: Agpat3<EY13891>; Agpat3<f05465>
- Agpat4 (1-Acylglycerol-3-phosphate O-acyltransferase 4): Agpat4<f00486>
- AIMP3: AIMP3<EY11794>; AIMP3<d11316>; AIMP3<EY16074>
- air: air<1>
- Akap200: Akap200<EY01150>
- AkhR: AkhR<EY11371>; AkhR<c03956>
- akirin (akirin): akirin<EY08097>
- Akr1B: Ar1<G00112>; Ar1<EY07011>; Ar1<PL00034>
- al: al<f04261>
- Aladin (aladin): Aladin<e03860>
- Ald1: Aldo<EY13155>
- Alg3: Alg3<EY13000>
- Alh: Alh<EY11091>; Alh<EY12576>; Alh<EY07839>; 2 more
- ALiX: ALiX<EY10362>
- Alk: Alk<F1251L> PMID:35972154; Alk<Y1355S> PMID:35972154
- alka: alka<e04018>
- Alp10: Alp10<PL00134>
- Alp9 (Alkaline phosphatase 9): Alp9<f05027>
- alph: alph<c04528>
- alpha-Est3: α-Est3<c05084>
- alpha-Man-Ia: α-Man-Ia<EY07960>
- alpha-Man-Ib: α-Man-Ib<f07221>
- alphaCOP: αCOP<EY09064>
- alphaSnap: αSnap<EY06922>
- alphaTub84B (alpha-Tubulin at 84B): αTub84B<K40R> PMID:28819043; αTub84B<K40R.J> PMID:29122984; αTub84B<K40A> PMID:29122984; 1 more
- Als2: Als2<Ex44> PMID:24702731; Als2<Ex54> PMID:24702731
- alt: alt<EY11035>
- aly: aly<PL00002>
- Amph: Amph<EY10246>; Amph<EY09339>
- amx (almondex): amx<f06362>
- ana3: ana3<f06590>
- Ankle2 (Ankle2): Ankle2<e03639>
- anon-A34: anon-A34<A34> PMID:8776866
- anon-A8: anon-A8<A8> PMID:8776866
- anon-G36: anon-G36<P50> PMID:8776866; anon-G36<G36> PMID:8776866
- anon-M53: anon-M53<M53> PMID:8776866
- anon-M8 (anon-M8): anon-M8<M8> PMID:8776866
- anon-P241: anon-P241<P241> PMID:8776866
- anon-P97: anon-P97<P97> PMID:8776866
- anon-Q177: anon-Q177<Q177> PMID:8776866
- anon-Q212: anon-Q212<Q212> PMID:8776866
- anon-R100: anon-R100<R100> PMID:8776866
- anon-R258: anon-R258<R258> PMID:8776866
- Ant2: Ant2<EY08924>
- Antp (Antennapedia): Antp<Aus>
- AnxB10: AnxB10<d03410>
- aos: aos<EY06025>
- ap: ap<e>
- APC7: APC7<EY11333>; APC7<1> PMID:17878237
- aPKC: aPKC<as4> PMID:30635282
- Apl: Apl<PL00043>
- Aplip1: Aplip1<EK4> PMID:16332540
- Appl: Appl<d> PMID:1389179
- apt: apt<tdf-C5-2-5>
- Aptx (aprataxin): Aptx<PL00352>
- aqz: aqz<EY11495>
- Arc42: Arc42<f03032>
- Arf1 (ADP ribosylation factor 1): Arf1<EY08473>
- Arfip: Arfip<d04253>; Arfip<EY11874>
- arg: Arg<elav-4> PMID:10878001
- Argk1: Argk1<KG10020>; Argk1<PL00418>
- Argl (Argininosuccinate lyase): Argl<c05706>
- ari-1 (ariadne 1): ari-1<EY08909>
- ari-2: ari-2<EY00574>
- Arl5: Arl5<KO1> PMID:25795912
- Arl6: Arl6<c06844>
- Arl6IP1: Arl6IP1<f06814>; Arl6IP1<c01273>
- arm: arm<Tag:MYC,Tag:PM(hKRAS)> PMID:10021350; arm<EY15565>
- armi: armi<+t6> PMID:19591820
- Arms: Arms<e00881>
- Ars2: Ars2<StrepII-3XFLAG>; Ars2<StrepII-3XFLAG> PMID:40991927
- Art3: Art3<c04615>
- ash1: ash1<Ubi-p63E.FL> PMID:30833342; ash1<ΔSET.Ubi-p63E> PMID:30833342; ash1<3M> PMID:31540973; 1 more
- asl: asl<c01524>
- Asph: Asph<ZCL1605>; Asph<KG09881>
- AspRS-m: AspRS-m<EY12630>
- asrij: asrij<9> PMID:22110713
- asRNA:CR42254: asRNA:CR42254<e00165>
- Ass: Ass<f03391>
- AstC-R2: AstC-R2<f03116>
- Atac2: Atac2<e03046>
- Atf6: Atf6<c05057>
- Atg101: Atg101<TKO.GS04626> PMID:38701988
- Atg14: Atg14<EY14568>
- Atg16: Atg16<d67> PMID:27708416; Atg16<d129> PMID:27708416
- Atg3: Atg3<EY08396>
- Atg4b: Atg4b<P0997> PMID:11810238; Atg4b<f01043>
- Atg5: Atg5<d04577>
- Atg8a (Autophagy-related 8a): Atg8a<G116X> PMID:33249988
- atilla: atilla<e01628>
- atk: atk<23> PMID:24496014; atk<8> PMID:24496014
- atl: atl<EY07916>; atl<EY16768>
- Atox1: Atox1<f00729>; Atox1<174> PMID:21465178
- ATP8B: ATP8B<f05203>
- Atpalpha: Atpα<EY13069>; Atpα<EY02875>
- ATPsynB: ATPsynB<EY03793>
- ATPsynbetaL: ATPsynβL<e01800>
- ATPsyndelta: ATPsynδ<f04497>
- ATPsynE: ATPsynE<c00226>
- Atx-1: Atx-1<f01201>
- aus: aus<EY08987>; aus<EY06350>
- aw: aw<1>
- axo: axo<EY10301>
- B4: B4<EY14645>; B4<EY11067>; B4<05337> PMID:10471707; 2 more
- Bacc: Bacc<EY11068>
- Balat: Balat<e02978>
- Baldspot: Baldspot<EY05228>
- bam: bam<EY03755>
- Bap170: Bap170<Δ65> PMID:18573871
- Bar: Bar<rv601>
- barr (barren): barr<EY01867>
- baz: baz<EY09846>
- bbx: bbx<EY09604>
- bchs: bchs<105> PMID:17079274; bchs<13> PMID:17079274; bchs<17> PMID:17079274; 7 more
- BCL7-like: BCL7-like<EY10009>
- bdwf: bdwf<EY03827>
- BEAF-32: BEAF-32<A-KO> PMID:17435231
- beat-Ia: beat-Ia<f06843>
- beat-Ib: beat-Ib<f04746>; beat-Ib<e00831>
- beat-IIa: beat-IIa<f00670>
- beat-Vb: beat-Vb<f02649>
- bel: bel<EY08943>
- Best1 (Bestrophin 1): Best1<3-9> PMID:11747204; Best1<3-4> PMID:11747204; Best1<1-2> PMID:11747204
- beta4GalNAcTA: β4GalNAcTA<EP2551> PMID:15563714
- beta4GalNAcTB: β4GalNAcTB<GT> PMID:15563714
- betaTub56D: βTub56D<βTub85D.PK> PMID:2032541
- betaTub60D: βTub60D<M1> PMID:35111755; βTub60D<βTub85D.PK> PMID:2032541
- betaTub97EF: βTub97EF<e01802>
- bgm (bubblegum): bgm<EY03176>
- bi: bi<d05964>
- BI-1: BI-1<EY03662>; BI-1<ex83> PMID:16979558
- bif: bif<EY08339>; bif<EY07323>
- bigmax: bigmax<d07258>
- Bili: Bili<f00718>
- bin3: bin3<EY11308>; bin3<EY09582>
- bkl: bkl<1>
- Blm (Bloom syndrome helicase): Blm<EY03745> PMID:17507683
- Blos1: Blos1<ex65> PMID:20015953; Blos1<ex2> PMID:20015953
- blot: blot<EY13445>
- blw: blw<EY08188>
- BobA: BobA<f03024>
- boi: boi<KO> PMID:20048000; boi<EY09847>; boi<C1> PMID:21044292
- bol: bol<EY09688>
- bond: bond<e03675>
- br: br<uq>; br<rbp-2> PMID:9013928
- Br140 (Bromodomain-containing protein, 140kD): Br140<d07859>
- brat (brain tumor): brat<EY13747>; brat<LA00378>
- brb: brb<2>
- brc: brc<1>
- brm: brm<d00415>
- Brms1: Brms1<BG01329> PMID:23707898
- Bro: Bro<c05542>
- bru2: bru2<f00171>
- bsd (back seat driver): bsd<EY10775>
- Bsg: Bsg<EY10523>
- bsk: bsk<EY01915>
- BtbVII: BtbVII<EY07802>
- btsz: btsz<EY03603>; btsz<10418>
- Bub1: Bub1<c04512>
- BubR1: BubR1<A1204K.GFP(S65T)> PMID:19951912; BubR1<KEN.mRFP1> PMID:19951912
- Buffy: Buffy<H37> PMID:17417787; Buffy<EY11259>
- Bulli: Bulli<3-40> PMID:32499409; Bulli<6-61> PMID:32499409; Bulli<1-22> PMID:32499409; 3 more
- bumpel: bumpel<V5> PMID:34897385; bumpel<4> PMID:34897385
- bun: bun<EY11024>; bun<B-181A> PMID:18226226; bun<B-132A> PMID:18226226; 1 more
- bves: bves<f01200>
- bw: bw<M58>
- bwa: bwa<2> PMID:21148295; bwa<e02081>; bwa<1> PMID:21148295
- Bx: Bx<hdp-a-1>
- c11.1: c11.1<EY13467>
- C1GalTA: C1GalTA<KG02976> PMID:18985719
- c601: c601<c601> PMID:11777172
- c625: c625<c625> PMID:11777172
- C8-3-37: C8-3-37<C8-3-37>
- Ca-alpha1T: Ca-α1T<d02621>
- Ca-Ma2d: Ca-Ma2d<EY09750>
- CaBP1 (calcium-binding protein 1): CaBP1<EY12345>
- Cad74A: Cad74A<f00312>
- Cad86C: Cad86C<184A> PMID:18539010; Cad86C<71C> PMID:18539010
- Cad87A: Cad87A<PL00399>
- Cad89D: Cad89D<e03186>
- Caf1-105: Caf1-105<c01369>
- CAH7: CAH7<d06973>
- CalpB: CalpB<EY08042>; CalpB<361> PMID:22827336; CalpB<505> PMID:22827336
- Calr (Calreticulin): Calr<EY03142>
- Cals: Cals<c03483>
- CaMKI: CaMKI<EY07197>
- Camta: Camta<f05489>
- CanA-14F: CanA-14F<EY08594>
- CanB: CanB<d09902>
- CAP: CAP<42b> PMID:23293294; CAP<EY08073>; CAP<49e> PMID:23293294; 1 more
- Cap-H2: Cap-H2<PL00617>
- Capr: Capr<EY03780>; Capr<EY07494>; Capr<EY06062>
- caps: caps<E2-3-27>
- capu (cappuccino): capu<EY12344>; capu<EY13172>
- car: car<EY09656>
- CARPB (Carbonic anhydrase-related protein B): CARPB<e03908>
- CarT: CarT<16B> PMID:26653853; CarT<43> PMID:26653853; CarT<16A> PMID:26653853
- CASK: CASK<EY07081>; CASK<β-null> PMID:21059886
- casp: casp<c04227>
- Cat: Cat<e01301>
- cathD: cathD<1> PMID:15837574
- cav: cav<myc> PMID:20057353
- Cbl: Cbl<EY11427>
- Cbp53E: Cbp53E<f00876>
- Cbs: Cbs<EY04457>
- CCAP: CCAP<EY15558>
- Ccdc114: Ccdc114<CR> PMID:35922464
- Ccdc56: Ccdc56<D6> (dominant) PMID:22610097; Ccdc56<D11> (dominant) PMID:22610097
- Ccdc58: Ccdc58<f01739>
- CCHa1-R: CCHa1-R<KG09085>
- Ccn: Ccn<EY07571>; Ccn<f03521>
- ccw: ccw<1>
- Ccz1: Ccz1<EY16389>
- CD98hc: CD98hc<PL00285>
- Cda4: Cda4<e00591>
- Cda5: Cda5<c04017>
- Cdc14: Cdc14<EY10303>
- Cdc23: Cdc23<c06630>
- Cdc7: Cdc7<EY07177>; Cdc7<EGFP> PMID:29746464
- Cdep: Cdep<Δ>
- CdGAPr (Cd GTPase activating protein-related): CdGAPr<KG10431>; CdGAPr<EY13451>
- cdi (center divider): cdi<EY11492>; cdi<KG10155>
- Cdk4: Cdk4<EY09330>
- ced-6: ced-6<EY11592>
- Cen: Cen<f04787>; Cen<f04787> PMID:19427213
- CenG1A: CenG1A<EY10943>; CenG1A<KO.w+> PMID:24845618
- Cep164: Cep164<12-6> PMID:36669498
- cert: cert<1> PMID:17592126; cert<c00719>
- Cftr: Cftr<EY13911>
- cg: cg<EY11199>
- CG10011 (uncharacterized protein): CG10011<PL00089>; CG10011<PL00108>
- CG10026: mcw<d02517>
- CG10038: CG10038<f06638>
- CG10063: CG10063<e01749>
- CG10077: CG10077<c04490>
- CG10096: CG10096<e00276>
- CG10097: CG10097<e00276>
- CG10195 (uncharacterized protein): CG10195<f06699>
- CG10208: CG10208<f07143>
- CG10286: CG10286<EY08431>
- CG10311: CG10311<d06928>
- CG10336: CG10336<EY02863>
- CG10340: CG10340<EY05785>
- CG10343: CG10343<f03911>
- CG10345: CG10345<c01661>
- CG10384: CG10384<f04349>
- CG10405: CG10405<EY07172>
- CG10435 (uncharacterized protein): CG10435<f03495>
- CG10444: CG10444<EY08905>
- CG10465: CG10465<d00266>
- CG10486: CG10486<f03784>
- CG10492: CG10492<EY10125>
- CG10508: CG10508<f00325>
- CG10516: CG10516<EY13059>
- CG10560 (uncharacterized protein): CG10560<f00512>
- CG10561: CG10561<f06260>
- CG10576: CG10576<EY07625>
- CG10587: CG10587<c01705>
- CG10600: CG10600<d07626>
- CG10638: Ar2<e01020>; Ar2<f00334>
- CG10650: CG10650<d00783>
- CG10657: CG10657<c00236>
- CG10663: CG10663<c04898>
- CG10669: CG10669<EY10583>
- CG10674: CG10674<f05385>
- CG10702 (uncharacterized protein): CG10702<f03893>
- CG10747: CG10747<EY08730>
- CG1077: CG1077<e02817>
- CG10809: CG10809<f01651>
- CG10841 (uncharacterized protein): CG10841<PL00060>
- CG10866: CG10866<f05447>
- CG10898: CG10898<c05103>
- CG10916: CG10916<f03629>
- CG10919: CG10919<f00574>
- CG1092: CG1092<c01553>
- CG10936: CG10936<EY09850>; CG10936<e04671>; CG10936<EY12999>
- CG10948: anw<1> PMID:41002027; anw<c02658>
- CG10959: CG10959<c02347>
- CG10984: Ankrd11<f05402>
- CG11000: dths<d11329>
- CG11030: CG11030<EY16676>
- CG11044: CG11044<f01462>
- CG11141: CG11141<f04868>
- CG11155: ukar<CR70473-TG4.1> PMID:38569548; ukar<null> PMID:38569548
- CG11164: CG11164<f03984>; CG11164<EY08784>
- CG11168: CG11168<EY16053>
- CG11211: CG11211<f02744>
- CG11226 (uncharacterized protein): CG11226<EY16243>
- CG11247: Saft<f00485>; Saft<EY11160>
- CG11248: CG11248<f01748>
- CG11257: CG11257<f06315>
- CG11279: CG11279<PL00229>
- CG11307: CG11307<f05271>
- CG11309: CG11309<c04798>; CG11309<EY11999>
- CG11317: CG11317<c01160>
- CG11322: CG11322<KO> PMID:31839537
- CG11357: CG11357<EY12484>
- CG11367: CG11367<EY01681>
- CG11370: CG11370<PL00584>
- CG11378: CG11378<e03299>
- CG11396: CG11396<EY04893>
- CG11406: CG11406<f05598>
- CG11413: CG11413<c01733>
- CG11523: CG11523<f05435>
- CG11563: CG11563<e03170>
- CG11570: CG11570<e01503>
- CG11594: CG11594<1>; CG11594<66>
- CG11598: CG11598<f00150>
- CG11617: CG11617<e00462>
- CG11655: CG11655<f02934>
- CG11658: CG11658<EY10315>
- CG11670: CG11670<e03379>
- CG11674 (uncharacterized protein): CG11674<e04146>
- CG11686: CG11686<LA00195>
- CG11695: CG11695<e03298>
- CG11699: CG11699<EY05909>
- CG11710: CG11710<f03997>
- CG11714: CG11714<d02798>
- CG11737: CG11737<PL00194>
- CG11768 (uncharacterized protein): CG11768<EY06342>
- CG11779: CG11779<EY01331>
- CG11790: CG11790<EY15214>
- CG11811: oya<EY03154>
- CG11842: CG11842<e02284>
- CG11843: CG11843<c01611>
- CG11892: CG11892<c00398>
- CG11893: CG11893<c03576>
- CG11898: CG11898<e03595>
- CG11906: CG11906<f00885>
- CG11927: CG11927<c04401>
- CG11951: CG11951<f00339>
- CG11975: Wdr45<d06507>
- CG11986: CG11986<EY16734>
- CG11999: CG11999<EY08445>
- CG12065: CG12065<EY06278>
- CG12075: CG12075<d09295>
- CG12093: CG12093<f07141>
- CG12096: CG12096<f05782>
- CG12099: CG12099<e00982>
- CG12123: CG12123<e02426>
- CG1213: CG1213<c01845>
- CG12133: CG12133<e01891>
- CG12134: CG12134<e02634>
- CG12171: CG12171<f04657>
- CG12206: CG12206<f07347>
- CG12279: Tst1<e03416>
- CG1236: CG1236<EY05030>
- CG12391: CG12391<e00914>
- CG12576: CG12576<e00577>
- CG12605: scrape<EY11513>
- CG12659: CG12659<EY10840>
- CG12698: CG12698<f01404>
- CG12708: CG12708<d04821>
- CG1273: CG1273<c06297>; CG1273<e04471>
- CG12744: CG12744<EY11290>
- CG12746: CG12746<EY10535>
- CG1275: CG1275<EY08817>
- CG12869 (uncharacterized protein): CG12869<c06468>
- CG12877: CG12877<f01800>
- CG12885 (uncharacterized protein): CG12885<f02499>
- CG12911: CG12911<EY06648>
- CG12984: CG12984<f06763>
- CG13003: CG13003<d09754>
- CG13031: CG13031<e02987>
- CG13039: CG13039<c01810>
- CG13043: CG13043<e01947>
- CG13053: CG13053<c00487>
- CG13073: CG13073<f02831>
- CG13082: CG13082<f06243>
- CG13124: CG13124<d10773>
- CG13131: CG13131<f04310>
- CG13148: CG13148<EY08056>
- CG13155 (uncharacterized protein): CG13155<f03327>
- CG1317 (uncharacterized protein): CG1317<EY10924>
- CG13204: CG13204<EY11838>
- CG1324 (uncharacterized protein): CG1324<c06609>
- CG13255: CG13255<c04618>
- CG13258: CG13258<c01131>
- CG13295: CG13295<EY09776>
- CG13318: CG13318<c01061>
- CG13319: CG13319<e02594>
- CG13325: CG13325<f07727>
- CG13344: CG13344<c05454>
- CG13369: CG13369<d06819>
- CG13373: CG13373<d01279>
- CG13455: CG13455<EY04212>
- CG13458: CG13458<f03792>
- CG13531 (uncharacterized protein): Spg11<e01893>
- CG13563: CG13563<EY12209>; CG13563<f02213>
- CG13579: CG13579<f00432>
- CG13585: CG13585<EY06488>
- CG13594: CG13594<d00307>
- CG13599: CG13599<EY08519>
- CG13627: CG13627<EY13742>
- CG13640: CG13640<c04775>
- CG13659: CG13659<d10859>
- CG13671: CG13671<PL00405>
- CG13689: CG13689<e00773>
- CG13699 (uncharacterized protein): CG13699<c04491>
- CG13738: CG13738<f07206>
- CG13744: CG13744<c05793>
- CG13793: CG13793<f01503>
- CG13807: CG13807<EY06333>
- CG13838: CG13838<2-3>
- CG13875: CG13875<d10431>
- CG13884: CG13884<EY12682>
- CG13893: CG13893<PL00251>
- CG13926: CG13926<f01052>
- CG13928: CG13928<EY11986>
- CG13946: CG13946<f04199>
- CG14005: CG14005<EY00848>
- CG14007 (uncharacterized protein): CG14007<f07713>
- CG14036: CG14036<KI.mScarlet> PMID:40493187
- CG14054: CG14054<EY07071>
- CG1407: CG1407<f07024>
- CG14104: CG14104<f07593>
- CG14118: CG14118<d06432>
- CG14195: CG14195<EY05902>
- CG14210 (uncharacterized protein): CG14210<f04478>
- CG14212 (uncharacterized protein): CG14212<e01721>
- CG14229: CG14229<f07368>
- CG14282: CG14282<c01997>
- CG14286: CG14286<e00961>
- CG14292: CG14292<f04985>
- CG14301: CG14301<e03694>
- CG14304: CG14304<e03260>
- CG14322: CG14322<EY12537>; CG14322<EY14740>
- CG14325: CG14325<f03448>
- CG1441: CG1441<f04134>
- CG14414: CG14414<EY07734>
- CG14427: moat<d06860>
- CG14434: CG14434<EY05245>
- CG14439: CG14439<f06522>
- CG14441: CG14441<d10785>
- CG14442 (uncharacterized protein): CG14442<f06399>
- CG14506: CG14506<c03887>
- CG14507: CG14507<c00851>
- CG14518: CG14518<c01206>
- CG14565 (uncharacterized protein): CG14565<f05859>
- CG14618 (uncharacterized protein): Trmt10A<f06141>
- CG14634: CG14634<f02973>
- CG14635: CG14635<c05722>
- CG14636: CG14636<EY04176>
- CG14646: CG14646<PL00136>
- CG14669: CG14669<c06402>
- CG14687 (uncharacterized protein): CG14687<c02737>
- CG14693: CG14693<f03110>
- CG14695: CG14695<e01492>
- CG14710: CG14710<f06000>
- CG14731: CG14731<c04833>
- CG14756 (uncharacterized protein): CG14756<f04886>
- CG14767: CG14767<EY09017>
- CG14818: CG14818<N3>; CG14818<N6>
- CG14929: CG14929<EY05822>
- CG14971: CG14971<c02743>
- CG14990 (uncharacterized protein): CG14990<f07267>
- CG14995: CG14995<EY11000>
- CG15011: CG15011<e02675>
- CG15012: CG15012<e01226>
- CG15020: CG15020<c01022>
- CG15021: CG15021<c03960>
- CG15093: Hibadh<d04924>
- CG15096: CG15096<e00079>
- CG15107: CG15107<f05153>
- CG15117: CG15117<EY08657>
- CG15118: CG15118<e03002>
- CG15120: CG15120<c01671>
- CG15177: CG15177<f03800>
- CG15196: CG15196<d06689>
- CG15236: CG15236<d01980>
- CG15256: CG15256<f04709>
- CG15260: CG15260<d10778>
- CG15296: CG15296<d07420>
- CG15308 (uncharacterized protein): CG15308<f00264>
- CG15332: CG15332<f05798>
- CG15369: CG15369<e03306>
- CG15406: CG15406<f05661>
- CG15432: CG15432<c01492>
- CG15439: CG15439<EY01496>
- CG1544: Oadh<f06723>
- CG15443: CG15443<e03827>
- CG15445: CG15445<d04454>
- CG15478: CG15478<f07358>
- CG15515: vul<KO> PMID:41045928
- CG15561: CG15561<ctrl> PMID:18061561
- CG15597: CG15597<e00223>
- CG15625: CG15625<e03818>
- CG15628: CG15628<c01024>
- CG15635: CG15635<f08079>
- CG15674: CG15674<EY10312>
- CG15706: CG15706<e04194>
- CG15715: simba1<D5>; simba1<c03573>
- CG15721: CG15721<f03962>
- CG15731: CG15731<f05765>
- CG15743: Bpnt2<e02449>
- CG15765: CG15765<f02896>
- CG15772: CG15772<f04506>
- CG15784: CG15784<d07076>
- CG15861 (uncharacterized protein): CG15861<EY15161>
- CG15890: CG15890<c05173>
- CG15891: CG15891<f06121>
- CG15892: CG15892<f06121>
- CG15894: CG15894<f00252>
- CG15905: CG15905<f04600>
- CG1602: CG1602<e01855>; CG1602<f05157>
- CG1638 (uncharacterized protein): CG1638<c05632>
- CG1640: Alat<EY06928>; Alat<G00282>
- CG1647: CG1647<EY05613>
- CG16762 (uncharacterized protein): CG16762<f00614>
- CG1677: ZC3H18<EY09334>; ZC3H18<EY07303>; ZC3H18<e03912>; 2 more
- CG16782: CG16782<f06392>
- CG16799: CG16799<c00121>
- CG16854: CG16854<EY09123>
- CG16865: CG16865<f04739>
- CG16890: CG16890<e02098>
- CG16952: CG16952<e03798>
- CG16953: CG16953<e01395>
- CG16957 (uncharacterized protein): CG16957<c05832>
- CG16985: CG16985<EY09149>
- CG16986: CG16986<f06804>
- CG17002: CG17002<EY08001>
- CG17065: mel<EY06065>
- CG17118: CG17118<f07762>
- CG17124: CG17124<c01575>
- CG17129 (uncharacterized protein): CG17129<EY14090>
- CG17187: CG17187<f03477>
- CG17343: CG17343<c02988>
- CG17350: CG17350<e03687>; CG17350<MB01546> PMID:22885376
- CG17361: BEAF-25<c05438>
- CG17477 (uncharacterized protein): CG17477<KO> PMID:39739532
- CG17544: CG17544<d11041>
- CG17549: CG17549<LA00127>
- CG17560: CG17560<e03221>
- CG17568: CG17568<c04713>
- CG17574: CG17574<EY14650>
- CG17600: CG17600<e01638>; CG17600<f06072>; CG17600<EY14523>
- CG17612 (uncharacterized protein): CG17612<c04955>
- CG17625: CG17625<f07631>
- CG1764 (uncharacterized protein): CG1764<f07996>
- CG17646: CG17646<EY03935>
- CG17684: CG17684<EY15819>
- CG17712: CG17712<f05481>
- CG17724: CG17724<EY13275>
- CG17734 (uncharacterized protein): CG17734<EY06693>
- CG17746: CG17746<f05041>
- CG17754: CG17754<EY05996>
- CG17801: trabl<EY09613>
- CG17806: CG17806<EY05796>
- CG17839: CG17839<PL00504>
- CG17841: CG17841<EY01720>
- CG17917: CG17917<f06982>
- CG17919: CG17919<c05035>
- CG1792: CG1792<f06161>
- CG17931: CG17931<F15>; CG17931<F1>; CG17931<EY09918>
- CG18081 (uncharacterized protein): simba2<H3>
- CG18131: CG18131<f04301>
- CG18135 (uncharacterized protein): CG18135<EY04961>; CG18135<EY07333>
- CG18178 (uncharacterized protein): CG18178<c05537>
- CG18231: CG18231<f03022>
- CG18265: CG18265<EY11347>
- CG18324: CG18324<EY03464>
- CG18327: CG18327<f01465>
- CG18336: CG18336<B1>
- CG18508: CG18508<40>; CG18508<43>
- CG18547 (uncharacterized protein): CG18547<d05047>
- CG18609: mElo<KO> PMID:37647401
- CG18661: CG18661<f04576>
- CG18675 (uncharacterized protein): CG18675<EY10307>; CG18675<f03146>
- CG18749: CG18749<e03518>
- CG18853: CG18853<EY10700>
- CG1902: CG1902<c04990>
- CG1927: CG1927<EY11027>
- CG1941: CG1941<c01452>
- CG2017: Gtpbp2<EY00284>; Gtpbp2<EY03010>
- CG2076: Tmbim5<e02315>
- CG2082: CG2082<e00558>; CG2082<c02462>
- CG2111: CG2111<f07993>
- CG2162: CG2162<EY06519>
- CG2186: CG2186<EY07552>
- CG2225: CG2225<EY11545>
- CG2246: CG2246<PL00407>; CG2246<EY03143>
- CG2247: CG2247<EY08804>; CG2247<e02382>; CG2247<EY11232>
- CG2258: CG2258<e02447>
- CG2493: CG2493<c06582>
- CG2663: CG2663<PL00506>
- CG2691: CG2691<EY08204>
- CG2694: CG2694<KO> PMID:31839537
- CG2698 (uncharacterized protein): CG2698<c03200>
- CG2712: CG2712<f08040>
- CG2736: CG2736<e02896>
- CG2747: Heatr5<EY06823>
- CG2750: CG2750<f01388>
- CG2889: CG2889<EY06004>; CG2889<EY07509>
- CG2909: CG2909<d05081>
- CG2921: CG2921<EY11613>
- CG2926: CG2926<e01499>
- CG30015: CG30015<f01474>; CG30015<EY13649>; CG30015<EY07673>
- CG30016: CG30016<f02466>
- CG30020: BroN<f02147>
- CG3009: CG3009<e00620>
- CG30094: CG30094<e01566>
- CG30095: CG30095<EY09074>
- CG30096: CG30096<f05490>
- CG30100: CG30100<e01875>
- CG30108: Triap1<EY07691>
- CG30109: Triap2<f02403>
- CG30116: CG30116<EY03531>
- CG30184 (uncharacterized protein): CG30184<f04532>
- CG30259: CG30259<e02172>
- CG30265 (uncharacterized protein): CG30265<EY06754>; CG30265<EY02370>
- CG30345: CG30345<d04911>
- CG30377: CG30377<d00826>
- CG3038: CG3038<del34> PMID:18039887
- CG30389: CG30389<EY05340>
- CG30392: CG30392<c01436>
- CG30393: CG30393<c05001>
- CG30414: CG30414<e03801>
- CG30457: CG30457<f03866>
- CG30461: CG30461<c04444>
- CG3065: CG3065<EY02790>
- CG3097: CG3097<d11614>
- CG31038: CG31038<EY02844>
- CG31075: CG31075<d02464>
- CG31077: CG31077<f01593>
- CG31100: Glug<c00745>
- CG31109: CG31109<f01847>
- CG31121: CG31121<d06890>
- CG31122: CG31122<EY12625>
- CG31156: CG31156<c00090>
- CG31191 (uncharacterized protein): CG31191<PL00462>
- CG31205 (uncharacterized protein): CG31205<f05726>
- CG31221: CG31221<EY10678>; CG31221<f05025>
- CG31248: CG31248<PL00020>
- CG31249: CG31249<f07289>
- CG31268 (uncharacterized protein): CG31268<c02630>
- CG31278: CG31278<e03169>
- CG31301: CG31301<f04660>
- CG31323 (uncharacterized protein): CG31323<f04673>
- CG31326: CG31326<c06215>
- CG31370: CG31370<c01792>
- CG31388: CG31388<f05917>
- CG31391: CG31391<f03806>
- CG31454: CG31454<f01723>
- CG31460: CG31460<e04191>
- CG31463: CG31463<f08104>
- CG31465: CG31465<c01035>
- CG31468: CG31468<M4>; CG31468<M2>
- CG31542: CG31542<e04201>
- CG3156: CG3156<f03674>
- CG31600: CG31600<f04602>
- CG31674: CG31674<d00365>
- CG31676: CG31676<f05642>
- CG31678: CG31678<EY09774>
- CG31688: CG31688<EY00909>
- CG31730: CG31730<c01798>
- CG31751: Hykk<f02725>
- CG31760: CG31760<f00461>; CG31760<f00408>
- CG31784: CG31784<f03289>
- CG31815: CG31815<EY05287>
- CG31870: CG31870<U7>; CG31870<U6>
- CG31871: CG31871<f02763>
- CG31898: CG31898<e03937>
- CG3191: CG3191<e02435>
- CG32036: CG32036<e00275>
- CG32066: cyri<EY06676>
- CG32069: Insep<PL00327>
- CG32081: CG32081<f07587>
- CG32091: CG32091<e01941>; CG32091<PL00222>
- CG32112: Abhd18<f07936>
- CG32137: BicDR<71> PMID:38264934; BicDR<8.1> PMID:38264934; BicDR<29> PMID:38264934; 2 more
- CG32176: CG32176<e00911>
- CG32206: CG32206<c01093>; CG32206<f07105>
- CG32248: CG32248<c04942>
- CG32249 (uncharacterized protein): CG32249<e02744>
- CG32264: CG32264<e02835>; CG32264<EY12816>
- CG32267: Tom5<c02275>
- CG32276: CG32276<EY05425>
- CG32280 (uncharacterized protein): CG32280<e03473>
- CG32333: CG32333<e02844>
- CG32365: CG32365<PL00009>
- CG32369: CG32369<EY10338>
- CG32373: CG32373<EY08553>; CG32373<e00572>
- CG32376: CG32376<f01583>
- CG32425: CG32425<KG09604>; CG32425<f01627>; CG32425<EY01916>
- CG32428: CG32428<c01528>
- CG32432: CG32432<f02670>
- CG32436: CG32436<EY11662>
- CG32444 (uncharacterized protein): Galm1<f00963>
- CG32448: CG32448<J3>; CG32448<J5>; CG32448<e00249>
- CG32457: CG32457<f05911>
- CG32459: CG32459<e04058>
- CG32462: CG32462<f00303>
- CG32532: CG32532<f04479>
- CG32533: CG32533<e00904>
- CG32547: GulpR<f06408>
- CG32579: Xkr<e02325>
- CG32625: CG32625<c03754>; CG32625<e03897>
- CG32640: CG32640<KG01639>
- CG32647 (uncharacterized protein): CG32647<f04453>
- CG32679: CG32679<EY10191>
- CG32795: CG32795<EY09263>
- CG32813: CG32813<EY07727>
- CG32815: CG32815<e03617>
- CG3285: CG3285<f03337>
- CG3294: CG3294<f02075>
